inositol phosphate phosphatase activity
Canis lupus familiaris, Gene Ontology annotations

Catalysis of the reaction: inositol phosphate(n) + H2O = inositol phosphate(n-1) + phosphate. This reaction is the removal of a phosphate group from an inositol phosphate.

Identifier: GO:0052745
Parent terms: is a phosphatase activity
Child terms with annotated genes: inositol hexakisphosphate phosphatase activity (1); inositol bisphosphate phosphatase activity (3); inositol trisphosphate phosphatase activity (9); inositol tetrakisphosphate phosphatase activity (3); inositol pentakisphosphate phosphatase activity (2); inositol monophosphate phosphatase activity (2)
Aspect: molecular function
Evidence codes: IEA electronic annotation

Genes annotated directly (3):
- INPP5B (inositol polyphosphate-5-phosphatase B): enables, IEA
- MINPP1 (multiple inositol-polyphosphate phosphatase 1): enables, IEA
- OCRL (OCRL inositol polyphosphate-5-phosphatase): enables, IEA

Further genes annotated to more specific terms (12):
- BPNT1 (3'(2'), 5'-bisphosphate nucleotidase 1)
- IMPA1 (inositol monophosphatase 1)
- IMPA2 (inositol monophosphatase 2)
- INPP1 (inositol polyphosphate-1-phosphatase)
- INPP5A (inositol polyphosphate-5-phosphatase A)
- INPP5D (inositol polyphosphate-5-phosphatase D)
- INPP5E (inositol polyphosphate-5-phosphatase E)
- INPP5J (inositol polyphosphate-5-phosphatase J)
- INPP5K (inositol polyphosphate-5-phosphatase K)
- INPPL1 (inositol polyphosphate phosphatase like 1)
- PTEN (phosphatase and tensin homolog)
- SYNJ2 (synaptojanin 2)
